# myoclonic dystonia 34

Organism: Rattus norvegicus
Source: Alliance of Genome Resources disease annotations
Evidence codes: IEA electronic annotation

A dystonia characterized by childhood-onset dystonia primarily involving the hands and neck, with a fast tremor with superimposed myoclonus that has material basis in heterozygous mutation in the KCNN2 gene on chromosome 5q22.

Associated genes (1):
- Kcnn2 (potassium calcium-activated channel subfamily N member 2): implicated via orthology, IEA based on KCNN2 (Hsa)

Identifier: DOID:0060957
Synonyms: DYT34
Parent terms: is a autosomal dominant disease; is a myoclonic dystonia
